Gene set: AWBL(WBbt:0003829)
Species: Caenorhabditis elegans
Database: WormEnrichr library Anatomic Associations WormBase 2018
Set type: genes associated with an anatomical structure

Genes (75):
- aho-3 (Alpha/beta hydrolase domain-containing protein aho-3)
- arr-1 (Beta-arrestin arr-1)
- arrd-4 (Arrestin C-terminal-like domain-containing protein)
- C33A12.4 (TFIP11)
- cank-26 (Cilia- and flagella-associated protein 157)
- ceh-37 (Homeobox domain-containing protein;Homeobox protein ceh-37)
- cho-1 (High-affinity choline transporter 1)
- cng-3 (Cyclic nucleotide-binding domain-containing protein)
- daf-11 (Receptor-type guanylate cyclase daf-11;guanylate cyclase)
- daf-25 (Dauer abnormal formation protein 25)
- dgk-3 (putative diacylglycerol kinase 3)
- dkf-1 (Serine/threonine-protein kinase dkf-1)
- dsc-1 (Homeobox protein dsc-1)
- dyf-11 (TRAF3-interacting protein 1)
- efn-2 (Ephrin RBD domain-containing protein)
- egl-30 (Guanine nucleotide-binding protein subunit alpha)
- fkh-2 (Forkhead box protein fkh-2)
- glna-3 (Putative glutaminase 3)
- gpa-6 (Guanine nucleotide-binding protein alpha-6 subunit)
- gpc-1 (Guanine nucleotide-binding protein subunit gamma)
- hda-4 (Histone deacetylase 4)
- ift-81 (Intraflagellar transport protein 81 homolog)
- inx-19 (Innexin-19)
- K07C11.10 (BBSome-interacting protein 1)
- kap-1 (Kinesin-associated protein)
- kin-29 (Serine/threonine-protein kinase kin-29)
- kqt-3 (Potassium voltage-gated channel subfamily KQT member 1)
- lim-4 (LIM/homeobox protein lim-4)
- lin-4 (ncRNA)
- lst-1 (Lateral signaling target 1 protein)
- mef-2 (MEF2 transcription factor homolog)
- mir-124 (ncRNA)
- mks-5 (Protein fantom)
- myrf-1 (Myelin regulatory factor homolog 1, N-terminal)
- ncs-1 (Neuronal calcium sensor 1)
- nhr-67 (Nuclear hormone receptor family member nhr-67)
- nlp-3 (Neuropeptide-Like Protein)
- nlp-9 (Neuropeptide-Like Protein)
- nphp-1 (Nephrocystin-1-like protein)
- npr-5 (G-protein coupled receptors family 1 profile domain-containing protein)
- odr-1 (guanylate cyclase)
- odr-3 (Guanine nucleotide-binding protein alpha-17 subunit)
- odr-4 (Odorant response abnormal protein 4)
- odr-8 (Ufm1-specific protease)
- oig-8 (Ig-like domain-containing protein)
- osm-3 (Osmotic avoidance abnormal protein 3)
- pef-1 (Serine/threonine-protein phosphatase with EF-hands pef-1)
- pnc-1 (nicotinamidase)
- rgs-3 (RGS domain-containing protein;Regulator of G-protein signaling rgs-3)
- selt-1.1 (Thioredoxin reductase-like selenoprotein T homolog selt-1.1)
- selt-1.2 (Thioredoxin reductase-like selenoprotein T homolog selt-1.2)
- ser-5 (G-protein coupled receptors family 1 profile domain-containing protein)
- ser-6 (G-protein coupled receptors family 1 profile domain-containing protein)
- sox-2 (HMG box domain-containing protein;Transcription factor sox-2)
- srab-1 (G_PROTEIN_RECEP_F1_2 domain-containing protein)
- srab-16 (Serpentine Receptor, class AB (Class A-like);Transposase)
- srab-24 (G_PROTEIN_RECEP_F1_2 domain-containing protein)
- srab-4 (Serpentine Receptor, class AB (Class A-like))
- srd-23 (Serpentine Receptor, class D (Delta))
- srsx-3 (G-protein coupled receptors family 1 profile domain-containing protein)
- sru-38 (Serpentine Receptor, class T)
- str-1 (Seven TM Receptor)
- str-163 (Serpentine receptor class r-10)
- str-220 (Serpentine receptor class r-10)
- str-44 (Seven TM Receptor)
- tax-2 (Cyclic nucleotide-binding domain-containing protein)
- tbb-4 (Tubulin beta-4 chain)
- tbx-2 (T-box protein 2)
- trpa-1 (Ion transport domain-containing protein;Transient receptor potential cation channel subfamily A member 1 homolog)
- ttx-7 (Inositol monophosphatase ttx-7)
- tub-1 (Tubby protein homolog 1)
- unc-17 (Vesicular acetylcholine transporter unc-17)
- unc-9 (Innexin;Innexin unc-9)
- wrk-1 (Ig-like domain-containing protein)
- Y55D5A.1 (Mediator complex subunit 8)
